Transcription factor: GBX1 (gastrulation brain homeobox 1)
Species: Homo sapiens
Database: ChEA3 tissue library, liver
Content: genes co-expressed with the factor in samples of this tissue

Co-expressed genes (300):
IGHV2-70, IGKV3-31, IGHV1OR16-1, IGLV3-25, IGHV4-39, IGKV1D-32, IGHD, IGHV4-28, IGLV1-44, IGLV1-40, IGLV1-47, IGLC6, CH17-262H11.1, GAB4, IGKV3-7, IGKV3-15, IGLJ2, IGKV1-32, IGLV4-60, IGHD3-16, IGLV2-5, IGLC7, IGHV4-55, IGHD2-15, HSPA8P13,
IGLV3-1, IGHV3-21, IGLC3, IGHV3-48, IGHV4-59, IGHV7-40, RP11-408E5.4, IGLV3-16, ELK2BP, RP13-347D8.7, TPPP, IGHV1-69-2, CLPSL2, SLC6A10P, RP11-294C11.3, CTB-187L3.1, IGKV1-16, NOTCH3, IGHV2-5, IGHV3OR16-11, RP11-401G5.1, IGHD3-9, IGHG3, PLEKHG5, CCDC177,
TP73, IGHJ5, CLMP, OR8A3P, RP11-21I4.3, IGHVII-44-2, PPP1R14C, HSPG2, IGFBP5, ITGA5, FMNL3, IGHV4-61, IGHV3-66, LY6K, COL6A2, RP11-314A15.3, IGHVII-31-1, ANGPTL4, FAM171B, FAM3A, DDIT4, PPP1R18, HILPDA, AOC2, TGFBI,
GAS1, MCHR1, GALNT15, RP11-758B24.1, PRRX1, RP11-248B24.5, PTPN1, IGLV2-8, RP11-460E7.8, CSPG5, IL24, AC012362.3, IGLC2, CIDEA, NAV1, IRX3, MROH9, GFPT2, AEBP1, HOXB8, HOXB9, IGLV1-51, RP11-810K23.6, MAPK12, SH3PXD2B,
STAC2, SLC6A6, PI15, IGKV1-12, IGHV3-13, AP000859.4, ADAMTS7, LEP, CFAP96, OLAH, HTR6, CCN4, P4HA3, RP1-56K13.6, FBXO32, CTD-2007N20.1, SCARF2, RFX8, CHST7, CD99L2, RPSAP52, ITGA10, ADAM12, COL6A3, YEATS2,
TIMP1, MMP2, RDH8, ADPRHL1, CHI3L2, IGHV5-51, MMP3, GPR150, NECAB3, ISLR, XYLT1, CA12, RAC3, MPP2, CEMIP, PNMA6A, IGHG1, HIP1, CDH13, HOXB3, HSPB1, RP11-155N3.4, DNAH10, ITPK1, VWF,
IGLJ3, POSTN, SPOCK1, LHX6, MEDAG, IGKV3D-15, RNASE9, AC236040.1, DHX40, OSBPL5, CER1, SATB2, RP11-3K16.1, CTAG1B, HTRA3, INHBA, CKBP1, RP11-540B6.3, RP11-485B17.10, SLAMF8, XRCC3, BTG4, PDGFB, FLT1, JAG1,
RASD2, FAM219A, SLC41A1, RP11-155G14.5, IGLV1-50, FAT1, IGHD3-10, ARHGEF19, CT47A12, RHOQ, VEGFB, SYN2, PKD1, TNC, EMD, STC1, IGHVII-53-1, ZEB1, NODAL, TTC4P1, BCL6B, SLC9A5, ENO2, RP11-390F10.3, CSNK1E,
TXNRD1, RP13-26D14.2, AC024082.4, HRH1, RP1-290F12.3, MMP14, KTN1, GAREM2, SPRED3, RHOJ, RCN3, CTSLP8, CSF3, CH17-212P11.8, IGHV3-23, EN1, C6orf118, LRRC45, HDAC5, PLEKHM2, AB019438.66, ERMN, POPDC1, HOXB4, NBPF22P,
DGKH, TAS2R38, RP11-536C10.20, SPRY3, CRTAP, SHOX2, ICAM5, WSCD1, WDR86, RP11-712L6.8, RP11-1059L18.1, IL1A, SNX25, IRX5, NRXN2, TNS1, SPTLC2, DENND3, LIMS4, IGKV2OR2-10, JCAD, AC255361.1, MYO9B, FBLN7, TNFAIP6,
CD79A, PLXND1, DLG4, HAS2, ARHGAP22, COL6A1, AC079753.4, SIX1, SULF1, TNFRSF25, KDM3A, HSPB2, ADAMTS17, AC114814.2, IGHG2, SMTN, CT47A11, NCKIPSD, TRAF3IP2, CERK, TGFB1, NQO1, FLYWCH1, DCN, ADM,
GARRE1, CYBRD1, SPOCD1, HOXB6, GPR173, PERP, DERL3, TMEM150B, PPFIBP1, RP11-132M7.2, KANK3, CTAG1A, CACNB1, SERPINE1, ADAMTS4, DNASE1L1, SNTA1, VEGFA, PECAM1, HAS1, KRTAP21-2, NBL1, LEFTY2, BAGE5, PLOD1
